hsa-miR-520b-3p
Homo sapiens, DIANA-TarBase v9

Targets supported by PAR-CLIP (119):
- AGO3 (argonaute RISC catalytic component 3)
- ARHGEF5 (Rho guanine nucleotide exchange factor 5)
- ARL6IP1 (ARL6 interacting reticulophagy regulator 1)
- ATXN7L1 (ataxin 7 like 1)
- BAZ2B (bromodomain adjacent to zinc finger domain 2B)
- BBX (BBX high mobility group box domain containing)
- BRPF1 (bromodomain and PHD finger containing 1)
- CAND1 (cullin associated and neddylation dissociated 1)
- CBX3 (chromobox 3)
- CHD4 (chromodomain helicase DNA binding protein 4)
- CHN1 (chimerin 1)
- CIB2 (calcium and integrin binding family member 2)
- CKAP2 (cytoskeleton associated protein 2)
- CKAP5 (cytoskeleton associated protein 5)
- CNIH1 (cornichon family member 1)
- CREB1 (cAMP responsive element binding protein 1)
- CRIM1 (cysteine rich transmembrane BMP regulator 1)
- CSDE1 (cold shock domain containing E1)
- DAZAP2 (DAZ associated protein 2)
- DCLRE1B (DNA cross-link repair 1B)
- DDX3X (DEAD-box helicase 3 X-linked)
- DICER1 (dicer 1, ribonuclease III)
- DNAH1 (dynein axonemal heavy chain 1)
- EEF1A1 (eukaryotic translation elongation factor 1 alpha 1)
- EIF4G2 (eukaryotic translation initiation factor 4 gamma 2)
- ELAVL1 (ELAV like RNA binding protein 1)
- ENPP5 (ectonucleotide pyrophosphatase/phosphodiesterase family member 5)
- FAM168B (family with sequence similarity 168 member B)
- FNDC3A (fibronectin type III domain containing 3A)
- FNIP2 (folliculin interacting protein 2)
- GATAD2B (GATA zinc finger domain containing 2B)
- GIGYF1 (GRB10 interacting GYF protein 1)
- GOLGA7 (golgin A7)
- GXYLT1 (glucoside xylosyltransferase 1)
- HECTD2 (HECT domain E3 ubiquitin protein ligase 2)
- HIPK3 (homeodomain interacting protein kinase 3)
- ICMT (isoprenylcysteine carboxyl methyltransferase)
- INSIG2 (insulin induced gene 2)
- KIF2C (kinesin family member 2C)
- KIF5B (kinesin family member 5B)
- KMT2A (lysine methyltransferase 2A)
- KMT2B (lysine methyltransferase 2B)
- KPNA4 (karyopherin subunit alpha 4)
- MAML2 (mastermind like transcriptional coactivator 2)
- MAP3K2 (mitogen-activated protein kinase kinase kinase 2)
- MAPK3 (mitogen-activated protein kinase 3)
- MAT2A (methionine adenosyltransferase 2A)
- MCM2 (minichromosome maintenance complex component 2)
- MED12L (mediator complex subunit 12L)
- MED14 (mediator complex subunit 14)
- MED31 (mediator complex subunit 31)
- METTL21A (methyltransferase 21A, HSPA lysine)
- MICU3 (mitochondrial calcium uptake 3)
- MSL1 (MSL complex subunit 1)
- MT-ND5 (mitochondrially encoded NADH dehydrogenase 5)
- MTF2 (metal response element binding transcription factor 2)
- NARS1 (asparaginyl-tRNA synthetase 1)
- NECTIN1 (nectin cell adhesion molecule 1)
- NFIB (nuclear factor I B)
- OR7C2 (olfactory receptor family 7 subfamily C member 2)
- PAXBP1 (PAX3 and PAX7 binding protein 1)
- PDCD10 (programmed cell death 10)
- PHF12 (PHD finger protein 12)
- PHF13 (PHD finger protein 13)
- PPP1R13B (protein phosphatase 1 regulatory subunit 13B)
- PRC1 (protein regulator of cytokinesis 1)
- PRPF38B (pre-mRNA processing factor 38B)
- PTDSS1 (phosphatidylserine synthase 1)
- PTEN (phosphatase and tensin homolog)
- PTPRD (protein tyrosine phosphatase receptor type D)
- PUM1 (pumilio RNA binding family member 1)
- PURA (purine rich element binding protein A)
- RAB11FIP1 (RAB11 family interacting protein 1)
- RAB11FIP5 (RAB11 family interacting protein 5)
- RBPJ (recombination signal binding protein for immunoglobulin kappa J region)
- RBSN (rabenosyn, RAB effector)
- RNF139 (ring finger protein 139)
- RPL27 (ribosomal protein L27)
- RPL27A (ribosomal protein L27a)
- RRM2B (ribonucleotide reductase regulatory TP53 inducible subunit M2B)
- RSBN1L (round spermatid basic protein 1 like)
- RTN3 (reticulon 3)
- RTN4 (reticulon 4)
- SCAF4 (SR-related CTD associated factor 4)
- SEPTIN2 (septin 2)
- SESN3 (sestrin 3)
- SF3B3 (splicing factor 3b subunit 3)
- SFT2D2 (SFT2 domain containing 2)
- SGPL1 (sphingosine-1-phosphate lyase 1)
- SLC25A38 (solute carrier family 25 member 38)
- SLC30A1 (solute carrier family 30 member 1)
- SLC71A1 (solute carrier family 71 member 1)
- SMIM13 (small integral membrane protein 13)
- SOX11 (SRY-box transcription factor 11)
- SRSF11 (serine and arginine rich splicing factor 11)
- STAG1 (STAG1 cohesin complex component)
- STK4 (serine/threonine kinase 4)
- TCERG1 (transcription elongation regulator 1)
- TGFBR1 (transforming growth factor beta receptor 1)
- TGFBR2 (transforming growth factor beta receptor 2)
- TIPARP (TCDD inducible poly(ADP-ribose) polymerase)
- TMEM109 (transmembrane protein 109)
- TMEM209 (transmembrane protein 209)
- TNRC6B (trinucleotide repeat containing adaptor 6B)
- USP9X (ubiquitin specific peptidase 9 X-linked)
- WEE1 (WEE1 G2 checkpoint kinase)
- WWTR1 (WW domain containing transcription regulator 1)
- ZBTB10 (zinc finger and BTB domain containing 10)
- ZBTB20 (zinc finger and BTB domain containing 20)
- ZBTB4 (zinc finger and BTB domain containing 4)
- ZHX1 (zinc fingers and homeoboxes 1)
- ZNF202 (zinc finger protein 202)
- ZNF281 (zinc finger protein 281)
- ZNF284 (zinc finger protein 284)
- ZNF385A (zinc finger protein 385A)
- ZNF609 (zinc finger protein 609)
- ZNF711 (ZFX family zinc finger ZNF711)
- ZNF800 (zinc finger protein 800)
- ZNFX1 (zinc finger NFX1-type containing 1)
